Set: hypophysis
Species: Homo sapiens
Database: Harmonizome dataset TISSUES Curated Tissue Protein Expression Evidence Scores
Description: A small oval endocrine organ that is attached to the infundibulum of the brain, consists of an epithelial anterior lobe joined by an intermediate part to a posterior lobe of nervous origin, and produces various internal secretions directly or indirectly impinging on most basic body functions. (BRENDA Tissue and Enzyme Source Ontology, BTO_0001073)
Set type: tissue
Association: protein-tissue associations by integrating evidence from manual literature curation
Measurement: association by literature curation

Genes (187):
AAMDC, ACAP1, ADCYAP1R1, AK9, ARF1, ARHGAP5, ARL5A, ASAH1, ASIC4, ATAD1, ATP5F1E, ATP6V1D, AUP1, AVPI1, AVPR1B, BABAM1, BKGD, CAP1, CCSER2, CFAP20, CGA, CHCHD2, CHGA, CHGB, CLDN9,
CMPK1, CNBP, COPG1, COPS2, COPS4, COX16, CRHR1, CRYL1, CSDE1, CTNNA1, DAD1, DDX46, DNAJC5, DPH5, DYNC1LI1, DYNLL1, EEF1D, EIF1B, EIF3K, FAM171B, FGA, FGFR4, FKBP7, FLVCR2, FNBP1L,
GABARAPL2, GAL, GGPS1, GH1, GHRHR, GHSR, GIPC1, GNG3, GNG5, GNRHR, GPR179, GPR50, GTF2H2, GTF3C6, H2AZ1, HDGF, HNRNPC, HSP90AA1, IGSF1, IL36A, ING4, INSIG2, ITM2B, ITM2C, KCNJ5,
KIZ, LACTB, LCN1, LHB, LILRA4, LMBR1L, MAPK13, MRPL33, MRPL42, MRPS18B, MRPS33, NCOA3, NCOR2, NDUFS3, NDUFV1, NMU, NNAT, NRG1, NUDC, NUP54, NUTF2, OCIAD1, ODF2L, OGN, OLA1,
P2RX2, PIGP, PLAGL1, POLR2G, POLR3H, POMC, POU1F1, PPP4R1, PRKAR1B, PRKAR2A, PSMA6, PSMC1, PSMC5, PSMD4, PTGES3, PTTG1, PTTG3P, QPCT, RAB10, RAB27A, RACK1, RALY, RAN, RASD1, RHBDD2,
RNFT1, RPL10A, RPL19, RPL23, RPL24, RPL27, RPL30, RPL31, RPL32, RPL36A, RPL37, RPL39, RPLP1, RPLP2, RPS15A, RPS20, RPS23, RPS24, RPS26, RPS29, RPS3, RPS3A, RPS6, RPS7, RTN4,
RTRAF, SAR1B, SARAF, SCFD1, SCG2, SCG3, SCG5, SEBOX, SGPL1, SLC25A28, SPEN, SPIN1, SPP1, SSBP2, SSR3, SUMO2, SURF4, TCEAL4, THRB, TMEM14A, TMSB4X, TPI1, TPPP3, TRAPPC4, TRHR,
TSPAN13, TTC8, TUBB, TVP23B, UQCRQ, VCP, VDAC1, WDR83OS, WSB1, ZFR, ZNF350, ZNF684
